# integrin alphaX-beta2 complex

Organism: Bos taurus
Source: Gene Ontology annotations
Aspect: cellular component
Evidence codes: IBA biological aspect of ancestor

An integrin complex that comprises one alphaX subunit and one beta2 subunit.

Genes annotated directly (1):
- LOC101904063 (integrin alpha-X): part of, IBA

Identifier: GO:0034689
Synonyms: alphaX-beta2 integrin complex
Parent terms: is a integrin complex
